auxotrophy (histidine)
Candida albicans SC5314, Candida Genome Database phenotype annotations

Parent terms: is a auxotrophy

Genes whose perturbation gives this phenotype (2):
- HIS4 (trifunctional histidinol dehydrogenase/phosphoribosyl-AMP cyclohydrolase/phosphoribosyl-ATP diphosphatase): null, homozygous diploid, classical genetics PMID:17964203; unspecified, unknown ploidy, classical genetics PMID:2163392
- HIS1 (ATP phosphoribosyltransferase): unspecified, unknown ploidy, classical genetics PMID:7489899; null, homozygous diploid, classical genetics, phenotype is also observed in the WO-1 background PMID:20737428
